Set: HYI
Species: Homo sapiens
Database: Harmonizome dataset Pathway Commons Protein-Protein Interactions
Description: hydroxypyruvate isomerase (putative). This gene encodes a putative hydroxypyruvate isomerase, which likely catalyzes the conversion of hydroxypyruvate to 2-hydroxy-3-oxopropanoate, and may be involved in carbohydrate transport and metabolism. Alternatively spliced transcript variants encoding different isoforms have been found for this gene. [provided by RefSeq, Aug 2011] (NCBI Entrez Gene Database, 81888)
Link: http://www.ncbi.nlm.nih.gov/gene/81888
Set type: interacting protein
Association: protein-protein associations from low-throughput or high-throughput protein-protein interaction data
Measurement: association by data aggregation

Genes (3):
SHBG, TEX11, UBC
